# histone H3K27cr reader activity

Organism: Homo sapiens
Source: Gene Ontology annotations
Aspect: molecular function
Evidence codes: IDA direct assay

A histone reader that recognizes a histone H3 crotonylated at lysine 27.

Genes annotated directly (1):
- BRD3 (bromodomain containing 3): enables, IDA PMID:27105114

Identifier: GO:0140038
Parent terms: is a histone H3 reader activity
